# spindle

Organism: Homo sapiens
Source: Gene Ontology annotations
Aspect: cellular component
Evidence codes: IBA biological aspect of ancestor; IC inferred by curator; IDA direct assay; IEA electronic annotation; ISS sequence or structural similarity; NAS non-traceable author statement; TAS traceable author statement

The array of microtubules and associated molecules that forms between opposite poles of a eukaryotic cell during mitosis or meiosis and serves to move the duplicated chromosomes apart.

Genes annotated directly (76):
- RACGAP1 (Rac GTPase activating protein 1): located in, IDA PMID:18445686; IEA
- ANAPC5 (anaphase promoting complex subunit 5): located in, IDA PMID:18445686; IEA
- SACK1D (scaffolding CK1 anchoring protein D): located in, IDA PMID:18445686; IEA
- FBXO5 (F-box protein 5): is active in, IBA | located in, IDA PMID:15469984; IEA
- CSNK1A1 (casein kinase 1 alpha 1): located in, ISS; IEA
- EML3 (EMAP like 3): located in, IDA PMID:18445686; IEA
- HMMR (hyaluronan mediated motility receptor): located in, IDA PMID:31338967; IEA
- TPX2 (TPX2 microtubule nucleation factor): is active in, IDA PMID:37728657 | located in, TAS PMID:9207457; IEA; ISS PMID:18663142
- AFG2A (AAA ATPase AFG2A): located in, IDA PMID:18445686; IEA
- MAPRE1 (microtubule associated protein RP/EB family member 1): colocalizes with, IDA PMID:11943150 | located in, IEA
- INCENP (inner centromere protein): located in, IDA PMID:9864353; IEA
- KIF23 (kinesin family member 23): located in, TAS PMID:1406973; IDA PMID:15197175; IEA
- DCUN1D5 (defective in cullin neddylation 1 domain containing 5): located in, IDA PMID:18445686; IEA
- HEPACAM2 (HEPACAM family member 2): is active in, IBA | located in, IDA PMID:22864114; IEA
- CSPP1 (centrosome and spindle pole associated protein 1): located in, IDA PMID:19129481; IEA
- CCAR2 (cell cycle and apoptosis regulator 2): located in, IDA PMID:18445686; IEA
- KATNB1 (katanin regulatory subunit B1): located in, IDA PMID:26929214; IEA
- KATNAL1 (katanin catalytic subunit A1 like 1): is active in, IBA | located in, IDA PMID:26929214; IEA
- CENPF (centromere protein F): located in, IDA PMID:7651420; IEA
- CLTC (clathrin heavy chain): is active in, IBA | located in, IDA PMID:15858577; IEA
- CCDC66 (coiled-coil domain containing 66): located in, IDA PMID:35849559; IEA
- BUB1B (BUB1 mitotic checkpoint serine/threonine kinase B): located in, IDA (existence overlaps anaphase) PMID:9763420
- MMS19 (MMS19 cytosolic iron-sulfur assembly component): located in, IDA PMID:20797633; IEA
- RGS14 (regulator of G protein signaling 14): located in, IDA PMID:15917656; IEA
- TERF1 (telomeric repeat binding factor 1): colocalizes with, IDA PMID:11943150 | located in, IEA
- CSNK1D (casein kinase 1 delta): located in, IDA PMID:10826492; IEA
- JTB (jumping translocation breakpoint): colocalizes with, IDA PMID:21225229; IBA | located in, IEA
- KIF20A (kinesin family member 20A): located in, IDA PMID:12939256; IEA
- DCTN1 (dynactin subunit 1): located in, IDA PMID:25774020; IEA
- MAEA (macrophage erythroblast attacher, E3 ubiquitin ligase): located in, IDA PMID:16510120
- NEDD9 (neural precursor cell expressed, developmentally down-regulated 9): located in, TAS PMID:9584194; IEA
- ANKRD53 (ankyrin repeat domain 53): located in, IDA PMID:26820536; IEA
- CTDP1 (CTD phosphatase 1): located in, IDA PMID:22692537
- KIF11 (kinesin family member 11): located in, IDA PMID:19001501; TAS PMID:8548803
- NUMA1 (nuclear mitotic apparatus protein 1): located in, TAS PMID:7004645
- ANAPC7 (anaphase promoting complex subunit 7): located in, IDA PMID:18445686; IEA
- MAP7D1 (MAP7 domain containing 1): located in, IDA PMID:15561729; IEA
- CBX1 (chromobox 1): located in, IDA PMID:11101528
- CHAMP1 (chromosome alignment maintaining phosphoprotein 1): is active in, IBA | located in, IDA PMID:21063390; IEA
- MAD2L2 (mitotic arrest deficient 2 like 2): located in, IDA PMID:21063390; IEA
- MAD1L1 (mitotic arrest deficient 1 like 1): located in, NAS PMID:9546394; IEA
- CLTCL1 (clathrin heavy chain like 1): located in, IDA PMID:19509056
- KIF16B (kinesin family member 16B): located in, IDA PMID:18445686; IEA
- CYLD (CYLD lysine 63 deubiquitinase): located in, IDA PMID:25134987; IEA
- CDC27 (cell division cycle 27): located in, IDA PMID:18445686; IEA
- AURKB (aurora kinase B): located in, TAS PMID:19774610; IEA
- PSRC1 (proline and serine rich coiled-coil 1): located in, IEA; ISS PMID:12427559
- TTK (TTK protein kinase): located in, TAS PMID:10366450
- SPICE1 (spindle and centriole associated protein 1): is active in, IBA | located in, IDA PMID:20736305; IEA
- PINX1 (PIN2 (TERF1) interacting telomerase inhibitor 1): located in, IDA PMID:19393617
- PIN4 (peptidylprolyl cis/trans isomerase, NIMA-interacting 4): located in, IDA PMID:19369196; IEA
- SEPTIN12 (septin 12): located in, IDA PMID:18047794; IEA
- DAPK3 (death associated protein kinase 3): located in, IDA PMID:38009294; IEA
- ANXA11 (annexin A11): located in, IDA PMID:12805373; IDA PMID:15197175; IEA
- MZT2B (mitotic spindle organizing protein 2B): is active in, IBA | located in, IDA PMID:20360068; IEA
- SIRT2 (sirtuin 2): located in, IDA PMID:17726514; IEA
- CCSAP (centriole, cilia and spindle associated protein): is active in, IBA | located in, IDA PMID:22493317; IEA
- KATNA1 (katanin catalytic subunit A1): is active in, IBA | located in, IDA PMID:19261606; IEA
- NUDC (nuclear distribution C, dynein complex regulator): located in, TAS; IEA
- CBX3 (chromobox 3): located in, IDA PMID:11101528
- ERCC2 (ERCC excision repair 2, TFIIH core complex helicase subunit): located in, IDA PMID:20797633; IEA
- TUBGCP3 (tubulin gamma complex component 3): located in, NAS PMID:7876350
- MAP1S (microtubule associated protein 1S): located in, IDA PMID:18445686; IEA
- AURKA (aurora kinase A): located in, TAS PMID:19774610; TAS PMID:9153231
- KATNAL2 (katanin catalytic subunit A1 like 2): is active in, IBA | located in, IDA PMID:26929214; IEA
- MZT1 (mitotic spindle organizing protein 1): is active in, IBA | located in, IDA PMID:20360068; IEA
- CDC20 (cell division cycle 20): located in, TAS PMID:7513050
- PRC1 (protein regulator of cytokinesis 1): is active in, IBA | located in, IDA PMID:17351640
- AURKC (aurora kinase C): located in, TAS PMID:19774610; IEA
- AFG2B (AAA ATPase AFG2B): located in, IDA PMID:18445686; IEA
- PLK1 (polo like kinase 1): located in, IDA PMID:12939256; IDA PMID:17351640; IEA
- BCL2L10 (BCL2 like 10): located in, ISS; IEA
- UHRF1 (ubiquitin like with PHD and ring finger domains 1): is active in, IC PMID:37728657
- HASPIN (histone H3 associated protein kinase): located in, IDA PMID:15681610; IEA
- MZT2A (mitotic spindle organizing protein 2A): is active in, IBA | located in, ISS; IEA
- CIAO2B (cytosolic iron-sulfur assembly component 2B): located in, IDA PMID:20797633; IEA

Genes annotated directly: located in, IEA (156):
ACOT13, AGBL5, AKT1, ARHGEF2, ARL2BP, ARL3, ARL8A, ARL8B, ASPM, ATAT1, ATM, BIRC5, CALM1, CALM2, CALM3, CAPN6, CCDC117, CCDC57, CCDC69, CDC14A, CDC16, CDC42, CDC6, CDCA8, CDK1,
CENPE, CENPV, CEP162, CEP170, CEP295, CEP350, CKAP2, CKAP5, CLASP1, CLASP2, CLTA, CRMP1, CUL3, DCDC1, DCTN3, DIAPH1, DIDO1, DLGAP5, DYNLT1, E4F1, ECT2, EFHC1, EML2, EML4, EML6,
ENKD1, EVI5, FIRRM, FLCN, FMN2, HAUS1, HAUS2, HAUS3, HAUS4, HAUS5, HAUS6, HAUS7, HAUS8, HECW2, HNRNPU, HSPA2, HSPB1, INO80, INVS, KBTBD8, KIF14, KIF15, KIF20B, KIF22, KIF4A,
KIFC1, KLHL21, KLHL22, KLHL42, KNTC1, KPNA7, LATS1, LEMD2, LIMK2, LSM14A, LUZP1, MAD2L1BP, MAK, MAP2K5, MAP7D3, MAP9, MAPK1, MAPK15, MICAL3, MID1, MTUS1, MYH10, MYH9, NDE1, NDEL1,
NME7, NR3C1, NSUN2, NUP85, NUSAP1, PAFAH1B1, PARP4, PKHD1, PKP4, PLEKHG6, PRPF19, PTP4A1, RAB11FIP4, RAB24, RANGAP1, RASSF1, RB1, RCC2, RIF1, RMDN1, RMDN2, RMDN3, RPS3, RPS6KA2, SBDS,
SEPTIN2, SEPTIN6, SEPTIN7, SHCBP1, SHCBP1L, SKA1, SKA2, SKA3, SNCG, SPAG5, SPAG8, SPECC1L, SPIN1, SPOUT1, STX1B, TACC3, TBCK, TPPP, TPR, TRAPPC14, TRIM75, TTC23L, TTC28, TTLL12, TUBB8,
UNC119, VPS4A, WDR73, WNK1, ZNF207, ZW10

Genes annotated directly: is active in, IBA | located in, IEA (5):
KIF2A, SAC3D1, KIF2B, TUBG1, SPAST

Genes annotated directly: is active in, IBA (4):
ANKFN1, EMD, KIF2C, TUBG2

Further genes annotated to more specific terms (191):
AAAS, ABRAXAS2, ALMS1, ALPK1, ARHGEF7, AUNIP, BBLN, BCCIP, BEX4, BIRC6, BOD1, BORA, BRCC3, CAMSAP1, CAPG, CCNB1, CDC14B, CDC14C, CDC25B, CDC7, CDK5RAP2, CEP104, CEP128, CEP19, CEP250,
CEP44, CEP57, CEP57L1, CEP63, CEP85, CEP89, CEP95, CETN1, CFAP100, CFAP53, CHMP1A, CHMP1B, CHMP2A, CHMP2B, CHMP3, CHMP4A, CHMP4B, CHMP4BP1, CHMP4C, CHMP5, CHMP6, CHMP7, CIAO1, CKAP2L, CLTB,
CNTRL, CSAG1, CTNNB1, CTTN, DCDC2, DCTN4, DDX11, DIAPH3, DNAAF1, DPYSL2, DR1, DSN1, DYNC1I1, DYNC1LI1, DYNC2I1, DYNLL1, DYNLT2B, DYNLT3, EML1, EPB41, ESPL1, FAM110A, FAM110C, FAM161A, FBF1,
FRY, GEM, GIT1, GNAI1, GOLGA2, GPSM2, GSK3B, HDAC3, HSF1, IK, IKBKG, INPPL1, IRAG2, KANSL1, KANSL3, KASH5, KAT14, KAT2A, KAT2B, KAT5, KATNBL1, KIF18A, KIF18B, KIF3A, KIF3B,
KIFAP3, KLHL4, KNSTRN, LATS2, MAD2L1, MAP10, MAP4, MAPKBP1, MAPRE2, MAPRE3, MBIP, MCRS1, MIS12, MISP, MTCL1, NCOR1, NEDD1, NEIL2, NEK2, NEK6, NEK7, NIN, NPM1, NSL1, NSMCE1,
NUBP2, NUDCD2, NUP62, ODF2, OR2A4, PKD2, PLK2, PLK3, PLK5, PMF1, POC1A, POC1B, POLB, PPP2CA, PPP2CB, RAB11A, RAD21, RAE1, RALBP1, RASSF10, RSPH1, RTRAF, SEPTIN1, SGF29, SGO1,
SLC25A5, SMC1A, SMC3, SMC6, SPDL1, STAG1, STAG2, TACC1, TADA2A, TADA3, TBCCD1, TBL1X, TBL1XR1, TMEM201, TNKS, TOPBP1, TOPORS, TPT1, TTL, TTLL13, TUBB, TUBB1, TUBB2A, TUBB2B, TUBB3,
TUBB4A, TUBGCP2, TUBGCP4, TUBGCP5, TUBGCP6, UBXN2B, UMOD, USP44, UXT, VPS4B, WDR5, WDR62, YEATS2, YPEL5, ZWILCH, ZZZ3

Identifier: GO:0005819
Parent terms: is a intracellular membraneless organelle; part of microtubule cytoskeleton
Child terms with annotated genes: spindle pole (185); aster (11); spindle microtubule (90); spindle midzone (38); MMXD complex (5); mitotic spindle (169); meiotic spindle (18)
